Organism: Nakaseomyces glabratus CBS 138
Source: Gene Ontology annotations
Aspect: molecular function
Evidence codes: IEA electronic annotation

Genes annotated directly (3):
- CAGL0H06919g: enables, IEA
- CAGL0D03520g: enables, IEA
- TRX2 (thioredoxin TRX2): enables, IEA

Further genes annotated to more specific terms (1):
CAGL0G00946g

GO term: protein-disulfide reductase activity
Catalysis of the reaction: a protein with reduced sulfide groups = a protein with oxidized disulfide bonds.
Identifier: GO:0015035
Synonyms: peptide disulfide oxidoreductase activity; peptide disulphide oxidoreductase activity; protein disulfide oxidoreductase activity; protein disulfide-oxidoreductase activity; protein disulphide oxidoreductase activity
Parent terms: is a disulfide oxidoreductase activity; is a catalytic activity, acting on a protein
Child terms with annotated genes: flavin-dependent sulfhydryl oxidase activity (1)
